Transcription factor: MYNN (myoneurin)
Organism: Homo sapiens
Source: TFLink, small- and large-scale evidence (part 2 of 2)

Targets, continued:
MROH1, MROH6, MRPL1, MRPL10, MRPL12, MRPL14, MRPL16, MRPL17, MRPL20, MRPL21, MRPL24, MRPL27, MRPL28, MRPL3, MRPL30, MRPL34, MRPL36, MRPL39, MRPL40, MRPL42, MRPL44, MRPL46, MRPL49, MRPL53, MRPL57,
MRPL58, MRPL9, MRPS10, MRPS11, MRPS12, MRPS14, MRPS15, MRPS17, MRPS18A, MRPS18B, MRPS18C, MRPS21, MRPS23, MRPS26, MRPS31, MRPS34, MRPS35, MRPS6, MRPS7, MRRF, MRTFA, MS4A8, MSANTD1, MSANTD3, MSH3,
MSH4, MSH5, MSL2, MSL3, MSLNL, MSMO1, MSMP, MSN, MSRB1, MSRB2, MST1, MST1R, MSX1, MT1X, MTA2, MTCL1, MTCL2, MTDH, MTERF1, MTERF2, MTERF4, MTF1, MTF2, MTFP1, MTFR1,
MTFR1L, MTFR2, MTG1, MTG2, MTHFD2, MTHFD2L, MTHFR, MTHFS, MTIF2, MTMR14, MTMR4, MTMR9, MTNAP1, MTPAP, MTR, MTREX, MTRF1L, MTRFR, MTRR, MTSS2, MTX1, MTX2, MUC1, MUC12, MVB12A,
MVD, MVK, MXD1, MXI1, MXRA7, MYADM, MYBPHL, MYC, MYCL, MYD88, MYEOV, MYG1, MYH9, MYL12A, MYL12B, MYL4, MYL6, MYLIP, MYNN, MYO15A, MYO18A, MYO18B, MYO19, MYO1C, MYO1D,
MYO5B, MYO9B, MYOCD, MYORG, MYOT, MYPOP, MYSM1, MZF1, MZT2A, MZT2B, N4BP2, N4BP2L2, NAA15, NAA35, NAA38, NAA40, NAA80, NAALADL2, NAB2, NABP1, NACA, NACAD, NACC1, NADK, NADSYN1,
NAE1, NAGA, NAGK, NAGLU, NALF1, NAMPT, NANOS3, NANS, NAP1L1, NAPA, NAPEPLD, NAPRT, NAT10, NAT14, NAT9, NAXE, NBAS, NBEAL1, NBEAL2, NBL1, NCAPD2, NCAPD3, NCAPG2, NCAPH2, NCBP1,
NCBP2, NCBP2AS2, NCBP3, NCEH1, NCK1, NCKAP1L, NCKAP5L, NCKIPSD, NCLN, NCOA1, NCOA2, NCOA3, NCOA4, NCOA5, NCOA7, NCOR2, NCR3LG1, NCSTN, NDC1, NDC80, NDE1, NDRG2, NDRG4, NDST2, NDUFA2,
NDUFA6, NDUFA9, NDUFAB1, NDUFAF1, NDUFAF3, NDUFAF4, NDUFAF6, NDUFAF7, NDUFB10, NDUFB3, NDUFB7, NDUFB9, NDUFC1, NDUFC2, NDUFC2-KCTD14, NDUFS3, NDUFS5, NDUFS6, NDUFS7, NDUFV1, NDUFV3, NEBL, NECAB3, NECAP2, NECTIN2,
NEDD4L, NEFH, NEGR1, NEK1, NEK2, NEK5, NEK8, NELFA, NELFCD, NEMP1, NEMP2, NENF, NES, NET1, NEU1, NEURL2, NEURL3, NEXN, NFAT5, NFATC2, NFATC3, NFATC4, NFE2, NFE2L1, NFE2L2,
NFIA, NFIB, NFIL3, NFIX, NFKB1, NFKB2, NFKBID, NFKBIL1, NFS1, NFU1, NFXL1, NFYB, NFYC, NGLY1, NGRN, NHERF1, NHERF2, NHLRC2, NHLRC4, NHSL1, NHSL3, NIBAN1, NIBAN2, NICOL1, NIF3L1,
NIFK, NIM1K, NINJ1, NINJ2, NIP7, NIPA2, NIPAL3, NIPBL, NIT1, NKAIN1, NKAIN4, NKAP, NKAPD1, NKIRAS2, NKPD1, NKTR, NLE1, NLGN2, NLGN3, NLRP1, NME1, NME2, NME3, NME5, NME9,
NMNAT1, NMRAL1, NMT1, NMU, NOC3L, NOC4L, NOCT, NOD1, NOG, NOL10, NOL11, NOL4, NOL7, NOL8, NOL9, NOLC1, NOM1, NOP10, NOP16, NOP2, NOP53, NOP56, NOS3, NOSIP, NOTCH1,
NOTUM, NOX5, NOXA1, NOXO1, NPAT, NPB, NPDC1, NPHP1, NPHP3, NPHP4, NPHS1, NPL, NPM2, NPM3, NPRL3, NPY1R, NQO1, NQO2, NR0B2, NR1D1, NR1H2, NR2C1, NR2C2, NR2F2, NR2F6,
NR4A2, NR4A3, NRARP, NRAS, NRDC, NRF1, NRG2, NRG4, NRN1L, NSA2, NSD2, NSD3, NSDHL, NSL1, NSMF, NSUN3, NSUN5, NSUN6, NT5C2, NT5DC3, NTMT1, NTN3, NTNG2, NTRK1, NUB1,
NUBP2, NUCB1, NUCB2, NUDC, NUDCD2, NUDT1, NUDT16L1, NUDT17, NUDT19, NUDT22, NUDT3, NUDT4, NUDT4B, NUDT5, NUDT6, NUDT8, NUDT9, NUF2, NUFIP1, NUFIP2, NUMA1, NUMBL, NUP107, NUP133, NUP153,
NUP188, NUP210, NUP210L, NUP214, NUP37, NUP42, NUP43, NUP62, NUP93, NUP98, NUTF2, NUTM1, NVL, NXN, NXT1, NXT2, NYAP1, OAZ1, OAZ3, OBSCN-AS1, OBSL1, OCA2, OCRL, ODAD1, ODAD3,
ODAD4, ODC1, ODF2L, ODR4, OFD1, OGA, OGDH, OGFOD2, OGG1, OGT, OLFML2B, OLIG2, OMA1, OPA1, OPLAH, OPN1SW, OPN4, OR2AT4, OR52D1, ORAI1, ORAI3, ORC1, ORC2, ORC5, ORMDL1,
OS9, OSBP2, OSBPL11, OSBPL1A, OSBPL7, OSBPL8, OSER1, OSGEPL1, OTUB1, OTUD1, OTUD3, OTUD4, OTUD5, OTUD7B, OTULIN, OVCA2, OXCT1, OXSM, OXSR1, P2RX1, P2RX4, P2RX5, P2RX6, P2RY11, P4HA1,
P4HA2, P4HTM, PA2G4, PABIR2, PABIR3, PABPC1L, PABPC4, PABPN1, PACC1, PACRGL, PACS1, PACSIN2, PAF1, PAFAH1B1, PAFAH1B2, PAFAH2, PAIP2, PAK2, PAK4, PAK6, PALB2, PALD1, PALLD, PAM, PAM16,
PANK2, PANK4, PANO1, PAPOLA, PAPSS2, PAQR4, PAQR6, PARD6B, PARL, PARN, PARP1, PARP10, PARP12, PARP14, PARP16, PARP2, PARP3, PARP4, PARPBP, PARS2, PATL2, PAXBP1, PBK, PBLD, PBX1,
PBX3, PBXIP1, PC, PCBD2, PCBP2, PCBP4, PCCA, PCCB, PCDH1, PCDHB4, PCED1B, PCF11, PCGF2, PCGF3, PCGF5, PCID2, PCIF1, PCK1, PCK2, PCLAF, PCM1, PCNP, PCNT, PCNX3, PCNX4,
PCOLCE, PCSK1N, PCSK4, PCSK7, PCYOX1L, PCYT1A, PCYT2, PDCD10, PDCD2, PDCD2L, PDCD6, PDCL2, PDCL3, PDE11A, PDE1A, PDE3B, PDE4A, PDE6D, PDE6G, PDE7B, PDE8A, PDE9A, PDF, PDGFA, PDGFB,
PDGFRA, PDGFRB, PDHB, PDIA4, PDIK1L, PDK4, PDLIM1, PDLIM3, PDLIM4, PDLIM7, PDRG1, PDS5A, PDSS2, PDXK, PDZD7, PDZD8, PDZD9, PDZK1IP1, PEAK3, PEAR1, PEBP4, PECR, PEDS1, PEDS1-UBE2V1, PELI1,
PEPD, PER1, PER2, PER3, PES1, PEX1, PEX10, PEX11B, PEX12, PEX13, PEX3, PEX39, PEX6, PFDN2, PFKFB2, PFKM, PFKP, PGAP2, PGBD1, PGBD2, PGD, PGGHG, PGGT1B, PGK1, PGLS,
PGM2, PGP, PGRMC2, PHACTR4, PHB1, PHC1, PHF1, PHF12, PHF13, PHF19, PHF21A, PHF21B, PHF23, PHF7, PHGDH, PHIP, PHKA2, PHKG2, PHLDA2, PHLDB1, PHLPP1, PHOSPHO2, PHPT1, PHTF1, PHTF2,
PHYHIP, PHYKPL, PI16, PI4KA, PIAS1, PIBF1, PIERCE1, PIERCE2, PIEZO1, PIGA, PIGBOS1, PIGC, PIGK, PIGL, PIGM, PIGO, PIGP, PIGQ, PIGS, PIGV, PIGW, PIGY, PIGZ, PIH1D2, PIK3AP1,
PIK3CA, PIK3CB, PIK3CG, PIK3R1, PIK3R2, PIK3R3, PIKFYVE, PILRA, PILRB, PIM1, PIM2, PIM3, PIN1, PIP4K2B, PIP4P2, PIP5K1B, PIP5KL1, PIPOX, PISD, PITHD1, PITPNA, PITPNC1, PITPNM1, PITPNM2, PIWIL4,
PJA2, PJVK, PKD1, PKIG, PKLR, PKM, PKMYT1, PKN1, PKN2, PKN3, PKP4, PLA2G12A, PLA2G15, PLA2G4B, PLA2G4C, PLA2G4D, PLA2G6, PLAAT4, PLAG1, PLAT, PLAU, PLBD2, PLCB2, PLCB3, PLCD1,
PLCD3, PLCG1, PLCG2, PLCH1, PLD1, PLD3, PLD6, PLEC, PLEKHA3, PLEKHA8, PLEKHG2, PLEKHG5, PLEKHH1, PLEKHM3, PLEKHN1, PLEKHO2, PLIN3, PLIN5, PLK3, PLLP, PLOD1, PLP2, PLPBP, PLPPR2, PLPPR3,
PLRG1, PLS1, PLSCR1, PLSCR2, PLVAP, PLXDC1, PLXNA3, PLXNB2, PLXNB3, PMAIP1, PMEL, PMF1, PMFBP1, PMM1, PMP22, PMPCA, PMS1, PMS2, PNCK, PNISR, PNKD, PNLDC1, PNMA1, PNMA8A, PNMT,
PNO1, PNPLA8, PNPT1, PNRC1, PNRC2, POC1A, POC1B, PODNL1, POFUT1, POFUT3, POFUT4, POGK, POGLUT2, POGLUT3, POLB, POLD1, POLD4, POLDIP3, POLE, POLE3, POLE4, POLG, POLG2, POLI, POLN,
POLR1D, POLR1F, POLR1G, POLR2A, POLR2C, POLR2L, POLR3A, POLR3B, POLR3C, POLR3D, POLR3E, POM121, POM121C, POMK, POMT1, POMT2, POMZP3, POP4, POP5, POP7, POR, POT1, POU2F2, POU6F1, PPA2,
PPAN, PPARD, PPARG, PPAT, PPCDC, PPDPF, PPFIA1, PPFIA3, PPFIA4, PPHLN1, PPIB, PPID, PPIE, PPIF, PPIH, PPIL2, PPIL3, PPIL4, PPIP5K2, PPM1D, PPM1E, PPM1H, PPM1J, PPM1K, PPME1,
PPOX, PPP1CB, PPP1CC, PPP1R11, PPP1R12C, PPP1R13L, PPP1R14A, PPP1R14B, PPP1R15A, PPP1R15B, PPP1R16A, PPP1R1B, PPP1R2, PPP1R21, PPP1R27, PPP1R35, PPP1R37, PPP1R3B, PPP1R3E, PPP1R8, PPP1R9B, PPP2CA, PPP2R1A, PPP2R2A, PPP2R5A,
PPP2R5B, PPP3CB, PPP4C, PPP4R3A, PPP4R3B, PPP6C, PPP6R1, PPP6R2, PPP6R3, PPT2, PPWD1, PRADC1, PRAF2, PRAME, PRCP, PRDM10, PRDM11, PRDM4, PRDX1, PRDX2, PRDX3, PRDX5, PRDX6, PRELID1, PRELID2,
PRELID3A, PRICKLE3, PRICKLE4, PRIM1, PRIM2, PRIMPOL, PRKAA1, PRKAB1, PRKAB2, PRKACA, PRKACB, PRKAG1, PRKAR1B, PRKCA, PRKCB, PRKCE, PRKCG, PRKCI, PRKCQ, PRKCSH, PRKD1, PRKD2, PRKDC, PRKRIP1, PRMT1,
PRMT2IP, PRMT3, PRMT7, PRMT9, PROCA1, PRORP, PROS1, PROSER1, PROSER3, PROX1, PRPF18, PRPF31, PRPF38A, PRPF39, PRPF40A, PRPF40B, PRPF6, PRPH, PRPSAP1, PRPSAP2, PRR15, PRR19, PRR22, PRR29, PRR3,
PRR5, PRR7, PRRC2B, PRRG2, PRRT1, PRRT2, PRSS16, PRSS21, PRSS27, PRSS35, PRUNE1, PRXL2B, PSAP, PSCA, PSD, PSD4, PSEN1, PSMA1, PSMA4, PSMA5, PSMB1, PSMB5, PSMB7, PSMC2, PSMC3IP,
PSMC4, PSMD11, PSMD3, PSMD5, PSMD6, PSMD7, PSMD8, PSMD9, PSME1, PSME2, PSMF1, PSMG1, PSMG4, PSORS1C1, PSRC1, PSTK, PTAR1, PTBP1, PTBP3, PTCD1, PTCH1, PTCH2, PTDSS1, PTDSS2, PTEN,
PTER, PTGER1, PTGER3, PTGES2, PTGES3L, PTGR3, PTH2R, PTK2B, PTK6, PTK7, PTMA, PTMS, PTOV1, PTP4A2, PTPDC1, PTPN12, PTPN13, PTPN18, PTPN21, PTPN23, PTPN4, PTPN6, PTPN7, PTPRA, PTPRC,
PTPRCAP, PTPRF, PTPRH, PTPRU, PTRH1, PTS, PUM1, PUM3, PURA, PURB, PURG, PUS1, PUS10, PUSL1, PXMP2, PXN, PXT1, PYCR2, PYGM, PYGO2, PYROXD2, PYURF, PYY, QDPR, QPCTL,
QRFP, QRICH1, QSER1, QTRT2, R3HCC1, R3HDM2, RAB10, RAB11A, RAB11FIP1, RAB11FIP3, RAB11FIP4, RAB11FIP5, RAB17, RAB1A, RAB1B, RAB21, RAB22A, RAB24, RAB27A, RAB29, RAB30, RAB31, RAB32, RAB33B, RAB36,
RAB37, RAB3A, RAB3GAP2, RAB3IL1, RAB40C, RAB42, RAB5A, RAB5B, RAB5IF, RAB8B, RABAC1, RABGAP1, RABGEF1, RABGGTB, RABIF, RAC2, RAC3, RACK1, RAD1, RAD23A, RAD23B, RAD52, RAD54B, RAD54L2, RAD9A,
RAD9B, RAF1, RAG1, RALA, RALBP1, RALGDS, RALY, RAMP2, RAN, RANBP1, RANBP2, RANBP3, RANBP9, RAP1B, RAP1GAP, RAP1GDS1, RAP2B, RAP2C, RAPGEF6, RAPGEFL1, RARA, RARS1, RASAL1, RASGEF1C, RASGRP3,
RASIP1, RASL10B, RASSF4, RASSF5, RASSF7, RAVER1, RAVER2, RBBP4, RBBP5, RBFA, RBFOX2, RBIS, RBM10, RBM14, RBM15, RBM15B, RBM17, RBM18, RBM27, RBM28, RBM3, RBM33, RBM38, RBM39, RBM4,
RBM45, RBM47, RBM48, RBM4B, RBM6, RBMX, RBP5, RBSN, RC3H1, RC3H2, RCAN1, RCC1, RCC2, RCCD1, RCL1, RCN2, RCN3, RCOR1, RCOR2, RCSD1, RDH11, RDH13, RDM1, RDX, REEP2,
RELCH, RELT, RENBP, REP15, REPIN1, RER1, RERE, RESF1, RETREG2, RETSAT, REV1, REV3L, REX1BD, REXO4, REXO5, RFC1, RFC2, RFC3, RFC5, RFESD, RFFL, RFLNA, RFT1, RFWD3, RFX1,
RFX2, RFX3, RFX7, RFXANK, RGCC, RGL2, RGP1, RGS10, RGS12, RGS14, RGS16, RGS2, RGS20, RGS5, RHAG, RHBDD1, RHBDF1, RHBDL1, RHCE, RHOB, RHOBTB3, RHOC, RHOD, RHOF, RHOG,
RHOQ, RHOT1, RHOT2, RIBC1, RIC1, RIC8A, RICTOR, RIGI, RIIAD1, RILP, RILPL2, RIMBP2, RIMOC1, RIMS3, RIN1, RING1, RINT1, RIOK3, RIOX1, RIPK1, RIPK2, RIPOR3, RIT1, RLF, RMC1,
RMDN3, RMI1, RMND1, RNASEH1, RND2, RNF103, RNF11, RNF113A, RNF115, RNF125, RNF138, RNF139, RNF14, RNF141, RNF145, RNF166, RNF168, RNF182, RNF187, RNF19B, RNF207, RNF214, RNF215, RNF217, RNF220,
RNF225, RNF32, RNF38, RNF43, RNF5, RNF6, RNFT2, RNPEPL1, RNPS1, RO60, ROCK2, ROGDI, ROMO1, ROPN1L, RPA4, RPAP1, RPAP2, RPF1, RPF2, RPGR, RPH3AL, RPL10A, RPL11, RPL12, RPL13,
RPL14, RPL18, RPL22L1, RPL23, RPL26, RPL27, RPL27A, RPL3, RPL34, RPL35, RPL36, RPL36A, RPL36A-HNRNPH2, RPL36AL, RPL37, RPL38, RPL39, RPL3L, RPL4, RPL41, RPL5, RPL7, RPL7A, RPL8, RPLP2,
RPP14, RPP25L, RPP40, RPRD1A, RPS10, RPS10-NUDT3, RPS11, RPS12, RPS13, RPS15, RPS15A, RPS16, RPS17, RPS18, RPS19, RPS2, RPS20, RPS27, RPS27L, RPS3A, RPS6, RPS6KA1, RPS6KA2, RPS6KA4, RPS6KA5,
RPS6KC1, RPS7, RPS8, RPS9, RPSA, RPTOR, RRAGA, RRAGC, RRAS, RREB1, RRM1, RRM2, RRM2B, RRP12, RRP15, RRP36, RRP8, RRP9, RRS1, RSAD1, RSAD2, RSBN1, RSBN1L, RSKR, RSPH1,
RSPH14, RSPH3, RSPH4A, RSPH6A, RSPH9, RSRC2, RSRP1, RSU1, RTBDN, RTCA, RTEL1-TNFRSF6B, RTF2, RTL10, RTL8A, RTL8C, RTN4, RTN4RL2, RTTN, RUFY1, RUFY2, RUFY3, RUNDC1, RUNDC3A, RUNX1, RUNX1T1,
RUNX2, RUNX3, RUSC1, RUSC2, RWDD3, RXFP4, RXRA, RYBP, RYK, S100A10, S100A11, S100A14, S100A16, S100A2, S100A4, S100B, S100PBP, S1PR5, SAAL1, SACK1A, SACK1E, SACK1F, SACK1G, SACM1L, SAE1,
SAFB, SAMD10, SAMD11, SAMD14, SAMD3, SAMD4A, SAMD4B, SAMD8, SANBR, SAP18, SAP25, SAPCD2, SAR1B, SARAF, SARS2, SASS6, SAT1, SAT2, SATB2, SAV1, SAXO1, SAXO2, SAXO4, SAXO5, SBF2,
SBK2, SBK3, SBNO2, SCAF1, SCAF11, SCAF4, SCAF8, SCAI, SCAMP1, SCAMP3, SCAMP5, SCAND3, SCAP, SCARA5, SCARF2, SCD, SCFD1, SCG5, SCLY, SCMH1, SCN1A, SCN1B, SCN9A, SCNM1, SCNN1A,
SCNN1G, SCO2, SCP2, SCRIB, SCRN2, SCRT1, SCRT2, SDAD1, SDC1, SDC4, SDCBP, SDCCAG8, SDE2, SDF2L1, SDHD, SDSL, SEC11A, SEC13, SEC14L1, SEC14L2, SEC14L4, SEC22B, SEC22C, SEC23B, SEC24A,
SEC24B, SEC24C, SEC31A, SEC31B, SEC61A2, SEC62, SECISBP2, SECISBP2L, SEH1L, SELENOH, SELENOI, SELENOK, SELENON, SELENOO, SELENOT, SELENOW, SELPLG, SEMA3B, SEMA4B, SEMA4C, SENP1, SENP8, SEPHS1, SEPTIN11, SEPTIN5,
SEPTIN8, SEPTIN9, SERAC1, SERBP1, SERINC4, SERINC5, SERP1, SERPINB1, SERPINB6, SERPINB8, SERPINB9, SERPINE1, SERPINI1, SERTAD2, SERTAD3, SESN1, SESN2, SET, SETD1A, SETD1B, SETD2, SETD4, SETD5, SETD6, SETDB1,
SETDB2, SF1, SF3A2, SF3A3, SF3B6, SFI1, SFN, SFPQ, SFR1, SFRP5, SFT2D2, SFT2D3, SFTA2, SFTPA1, SFXN2, SFXN3, SFXN4, SGK1, SGK3, SGMS1, SGPL1, SGSM3, SGTA, SH2B1, SH2B3,
SH2D2A, SH2D3C, SH2D4B, SH2D5, SH2D6, SH3BGR, SH3BGRL2, SH3BGRL3, SH3BP1, SH3D19, SH3GL1, SH3GLB1, SH3GLB2, SH3RF2, SH3RF3, SH3TC1, SHANK1, SHARPIN, SHB, SHC1, SHFL, SHISA4, SHISA5, SHISA7, SHLD3,
SHOC2, SHTN1, SIAH1, SIAH2, SIDT2, SIGIRR, SIGMAR1, SIK2, SIL1, SIPA1, SIPA1L1, SIPA1L3, SIRAL2, SIRT1, SIRT5, SIRT6, SIRT7, SIX5, SKA1, SKAP2, SKIL, SKP1, SLAIN2, SLBP, SLC10A3,
SLC10A4, SLC10A7, SLC12A2, SLC12A4, SLC12A9, SLC14A1, SLC14A2, SLC16A3, SLC16A5, SLC17A5, SLC17A6, SLC17A7, SLC18B1, SLC19A2, SLC1A4, SLC1A5, SLC20A1, SLC22A11, SLC22A4, SLC22A5, SLC24A1, SLC25A1, SLC25A10, SLC25A12, SLC25A13,
SLC25A14, SLC25A15, SLC25A20, SLC25A22, SLC25A25, SLC25A28, SLC25A32, SLC25A34, SLC25A35, SLC25A36, SLC25A37, SLC25A4, SLC25A42, SLC25A45, SLC25A51, SLC26A6, SLC26A8, SLC27A2, SLC27A4, SLC27A5, SLC29A2, SLC2A1, SLC2A12, SLC2A4, SLC2A4RG,
SLC2A9, SLC30A5, SLC30A6, SLC30A7, SLC31A1, SLC31A2, SLC33A1, SLC33A2, SLC34A1, SLC35A2, SLC35A3, SLC35B1, SLC35B2, SLC35B4, SLC35E1, SLC35E3, SLC35E4, SLC36A1, SLC36A4, SLC37A3, SLC38A12, SLC38A5, SLC38A6, SLC38A8, SLC39A11,
SLC39A14, SLC39A3, SLC39A4, SLC39A6, SLC39A7, SLC3A2, SLC40A1, SLC43A2, SLC44A1, SLC45A3, SLC45A4, SLC48A1, SLC49A4, SLC4A1, SLC4A2, SLC4A7, SLC4A8, SLC50A1, SLC5A11, SLC5A3, SLC60A2, SLC61A1, SLC66A1, SLC67A1, SLC68A1,
SLC6A19, SLC6A6, SLC6A8, SLC71A1, SLC75A1, SLC7A1, SLC7A11, SLC7A6, SLC7A6OS, SLC7A7, SLC8A2, SLC9A1, SLC9A6, SLC9A8, SLC9B1, SLC9D1, SLCO2B1, SLCO4A1, SLF1, SLF2, SLFN12L, SLFN13, SLFNL1, SLMAP, SLU7,
SLX9, SMAD3, SMAD5, SMAD6, SMAP2, SMARCA2, SMARCAD1, SMARCAL1, SMARCC1, SMARCC2, SMARCD2, SMARCD3, SMC1A, SMC2, SMC3, SMCHD1, SMCO4, SMCR8, SMDT1, SMG5, SMG7, SMG8, SMIM10L2A, SMIM10L2B, SMIM12,
SMIM13, SMIM14, SMIM24, SMIM26, SMIM29, SMIM30, SMIM7, SMKR1, SMNDC1, SMPD1, SMPDL3B, SMTN, SMU1, SMURF1, SMURF2, SMYD2, SNAI1, SNAI2, SNAI3, SNAP23, SNAP29, SNAP47, SNAPC2, SNAPC3, SNAPC4,
SNAPC5, SNCG, SNRNP200, SNRNP25, SNRNP70, SNRPA1, SNRPB, SNRPB2, SNRPC, SNRPD1, SNRPD2, SNRPE, SNX1, SNX14, SNX17, SNX18, SNX22, SNX24, SNX3, SNX33, SNX4, SNX5, SOCS1, SOCS2, SOCS3,
SOCS4, SOCS5, SOD2, SOHLH2, SON, SORBS2, SORD, SOS1, SOS2, SOST, SOX12, SOX15, SOX18, SOX6, SP3, SP4, SP5, SP7, SP8, SPACA3, SPACDR, SPAG16, SPAG17, SPAG4, SPAG5,
SPAG7, SPAG8, SPAG9, SPATA1, SPATA2, SPATA20, SPATA32, SPATA7, SPATC1L, SPCS1, SPDEF, SPDYC, SPEF1, SPEF2, SPG11, SPG7, SPHK1, SPHK2, SPI1, SPIB, SPIC, SPIN4, SPINDOC, SPMIP8, SPNS1,
SPOCD1, SPON2, SPOP, SPOPL, SPOUT1, SPPL2A, SPRED1, SPRED2, SPRED3, SPRING, SPRR2A, SPRR2D, SPRY2, SPRYD3, SPRYD4, SPSB2, SPSB3, SPTA1, SPTAN1, SPTB, SPTBN4, SPTBN5, SQLE, SQSTM1, SRA1,
SRC, SRCAP, SRCIN1, SREBF1, SREBF2, SRFBP1, SRGAP1, SRGAP2, SRMS, SRP9, SRRD, SRRM2, SRRM3, SRRT, SRSF1, SRSF10, SRSF11, SRSF2, SRSF3, SRSF4, SRSF7, SRSF9, SRXN1, SSBP1, SSBP2,
SSBP3, SSBP4, SSC5D, SSH2, SSH3, SSNA1, SSR3, SSR4, SSU72, SSX2IP, ST20, ST3GAL1, ST3GAL2, ST3GAL4, ST3GAL5, ST6GAL1, ST6GALNAC1, ST6GALNAC4, ST6GALNAC6, ST7, ST8SIA6, STAB1, STAG1, STAG2, STAM2,
STAR, STARD4, STARD7, STARD9, STAT1, STAT2, STAT3, STAT5A, STAT5B, STAT6, STAU2, STC1, STC2, STEAP1B, STEAP3, STIL, STIM1, STK10, STK11IP, STK17A, STK17B, STK26, STK3, STK32C, STK36,
STK4, STK40, STKLD1, STMN3, STMP1, STN1, STOML1, STOML2, STON2, STPG1, STRADA, STRN, STRN3, STRN4, STT3B, STUB1, STX10, STX16, STX16-NPEPL1, STX18, STX1A, STX3, STX5, STX7, STXBP1,
STXBP3, STXBP4, STXBP5, STYX, STYXL1, SUCLA2, SUCLG2, SUDS3, SUFU, SUGCT, SULT1A2, SUMF2, SUN2, SUOX, SUPT16H, SUPT20H, SUPT3H, SUPT5H, SURF1, SURF4, SURF6, SUSD2, SUSD3, SVIL, SVOP,
SWSAP1, SYCE1L, SYCE2, SYCE3, SYCN, SYCP2, SYCP2L, SYCP3, SYDE2, SYMPK, SYN1, SYNC, SYNCRIP, SYNGAP1, SYNGR2, SYNRG, SYPL1, SYT17, SYT5, SYT6, SYT7, SYTL1, SYVN1, SZRD1, SZT2,
TACC3, TACO1, TADA3, TAF1, TAF10, TAF12, TAF13, TAF1B, TAF1C, TAF1D, TAF2, TAF3, TAF6, TAF6L, TAF8, TAF9B, TAFA3, TAFA4, TAFAZZIN, TAGLN, TAGLN2, TAL1, TANC1, TANGO6, TANK,
TAOK1, TAOK3, TAP1, TAP2, TARBP2, TARS2, TAS1R1, TAS1R3, TATDN3, TAX1BP3, TBC1D10B, TBC1D12, TBC1D13, TBC1D14, TBC1D19, TBC1D2, TBC1D24, TBC1D2B, TBC1D4, TBC1D8, TBCC, TBCCD1, TBCD, TBK1, TBL1X,
TBL1XR1, TBL3, TBP, TBPL1, TBX1, TBX21, TBX6, TBXA2R, TCAF1, TCAIM, TCAP, TCEA1, TCEANC, TCF12, TCF25, TCF3, TCF4, TCF7L1, TCF7L2, TCHP, TCIRG1, TCN2, TCP11L1, TCP11L2, TCTN1,
TCTN3, TDG, TDRD3, TDRD7, TEAD1, TEAD2, TEAD3, TEAD4, TEC, TECPR1, TECR, TEDC2, TEF, TEFM, TEKT1, TEKTIP1, TEN1, TENT4A, TENT5A, TENT5B, TEP1, TERB1, TERF1, TERF2IP, TESK1,
TESK2, TET1, TET3, TEX10, TEX22, TEX261, TEX30, TEX48, TEX52, TEX54, TEX9, TFAM, TFAP4, TFB2M, TFDP1, TFE3, TFEB, TFPT, TFR2, TFRC, TGFA, TGFB1, TGFBR3L, TGFBRAP1, TGIF1,
TGIF2, TGIF2-RAB5IF, TGM2, THADA, THAP10, THAP12, THAP3, THAP5, THAP6, THAP7, THAP8, THAP9, THBD, THBS1, THEM4, THNSL1, THOC1, THOC5, THOC6, THOP1, THRB, THSD8, THYN1, TIA1, TIAL1,
TICAM2, TIFA, TIGD1, TIGD2, TIGD3, TIGD4, TIMM10, TIMM13, TIMM17A, TIMM21, TIMM22, TIMM29, TIMMDC1, TIMP1, TINAGL1, TINCR, TINF2, TIPARP, TIPE1, TIPIN, TJAP1, TJP1, TJP3, TK1, TK2,
TKFC, TLCD1, TLCD2, TLCD3B, TLCD4, TLCD4-RWDD3, TLE2, TLE4, TLE5, TLK2, TLN1, TLNRD1, TLR5, TM2D1, TM4SF19, TM6SF2, TM7SF2, TM7SF3, TM9SF4, TMA16, TMA7, TMBIM1, TMBIM4, TMBIM6, TMC4,
TMC6, TMC8, TMCC3, TMCO1, TMCO6, TMED1, TMED7, TMED8, TMEM101, TMEM109, TMEM11, TMEM116, TMEM120A, TMEM126A, TMEM128, TMEM129, TMEM132A, TMEM134, TMEM138, TMEM140, TMEM144, TMEM147, TMEM14B, TMEM150A, TMEM161A,
TMEM164, TMEM165, TMEM167B, TMEM169, TMEM17, TMEM179B, TMEM18, TMEM181, TMEM182, TMEM183A, TMEM184A, TMEM185B, TMEM187, TMEM191C, TMEM198, TMEM200A, TMEM200B, TMEM204, TMEM208, TMEM209, TMEM210, TMEM217, TMEM221, TMEM222, TMEM223,
TMEM230, TMEM231, TMEM232, TMEM233, TMEM234, TMEM238, TMEM242, TMEM245, TMEM247, TMEM248, TMEM255B, TMEM256, TMEM256-PLSCR3, TMEM258, TMEM259, TMEM263, TMEM265, TMEM266, TMEM267, TMEM35B, TMEM38A, TMEM39B, TMEM41A, TMEM44, TMEM50B,
TMEM51, TMEM60, TMEM62, TMEM63B, TMEM64, TMEM65, TMEM67, TMEM68, TMEM69, TMEM74B, TMEM79, TMEM82, TMEM86B, TMEM87A, TMEM87B, TMEM8B, TMEM9, TMEM91, TMEM95, TMEM9B, TMOD3, TMPO, TMPPE, TMPRSS11F, TMPRSS12,
TMPRSS9, TMSB10, TMSB4X, TMT1A, TMT1B, TMX4, TNFAIP2, TNFAIP3, TNFRSF10A, TNFRSF10B, TNFRSF10C, TNFRSF11A, TNFRSF12A, TNFRSF13C, TNFRSF18, TNFRSF21, TNFRSF4, TNFRSF6B, TNFRSF8, TNFRSF9, TNFSF9, TNIK, TNK2, TNKS2, TNNI3,
TNNI3K, TNNT2, TNPO1, TNPO2, TNPO3, TNRC18, TNRC6B, TNRC6C, TNS1, TOB1, TOB2, TOGARAM1, TOM1L2, TOMM20, TOMM22, TOMM40, TOMM40L, TOMM6, TOMM70, TOP1, TOP1MT, TOP2B, TOP3A, TOP3B, TOR1A,
TOR1AIP1, TOR1AIP2, TOR2A, TOR4A, TP53, TP53BP1, TP53BP2, TP73, TPCN1, TPD52L1, TPD52L2, TPGS1, TPGS2, TPH2, TPI1, TPM1, TPM3, TPM4, TPMT, TPP1, TPPP3, TPR, TPRKB, TPT1, TRA2A,
TRA2B, TRABD, TRABD2A, TRADD, TRAF2, TRAF3, TRAF4, TRAF6, TRAF7, TRAJ6, TRAJ7, TRAK2, TRAM1, TRAPPC1, TRAPPC12, TRAPPC13, TRAPPC14, TRAPPC2, TRAPPC2B, TRAPPC2L, TRAPPC3, TRAPPC4, TRAPPC5, TRBV5-1, TRDMT1,
TREX1, TREX2, TRIAP1, TRIB1, TRIB2, TRIB3, TRIM11, TRIM14, TRIM2, TRIM24, TRIM25, TRIM26, TRIM27, TRIM3, TRIM35, TRIM36, TRIM37, TRIM41, TRIM46, TRIM50, TRIM52, TRIM56, TRIM58, TRIM6, TRIM6-TRIM34,
TRIM63, TRIM67, TRIM69, TRIM8, TRIOBP, TRIP10, TRIP13, TRIP4, TRIP6, TRIR, TRMT1, TRMT112, TRMT13, TRMT1L, TRMT2A, TRMT6, TRNAU1AP, TROAP, TRPC4, TRPM4, TRPT1, TRPV2, TRPV3, TRUB2, TSC1,
TSC22D1, TSC22D4, TSEN15, TSEN34, TSEN54, TSFM, TSGA10, TSHZ1, TSLIG1, TSLIG3A, TSLIG3B, TSLIG3C, TSLP, TSN, TSNAXIP1, TSPAN12, TSPAN14, TSPAN18, TSPAN2, TSPAN31, TSPAN32, TSPAN4, TSPO2, TSPOAP1, TSSC4,
TSSK3, TSSK6, TSTD1, TSTD2, TTC12, TTC13, TTC14, TTC16, TTC17, TTC19, TTC21A, TTC21B, TTC23L, TTC3, TTC32, TTC33, TTC4, TTC5, TTC7A, TTF2, TTI2, TTL, TTLL10, TTLL12, TTLL13,
TTLL4, TTLL7, TTPAL, TTYH2, TUB, TUBA1A, TUBA1B, TUBA4A, TUBAL3, TUBB1, TUBB2A, TUBB4A, TUBB4B, TUBGCP3, TUBGCP5, TUBGCP6, TUFT1, TULP2, TUSC2, TUT1, TUT4, TVP23B, TWF1, TWF2, TWSG1,
TXLNA, TXLNG, TXN, TXNIP, TXNL1, TXNL4A, TXNRD1, TXNRD3, TYMS, TYROBP, TYW3, TYW5, TZMP1, U2AF2, U2SURP, UBA1, UBA2, UBA3, UBA52, UBA6, UBA7, UBAC1, UBALD1, UBAP2, UBASH3A,
UBB, UBC, UBE2A, UBE2B, UBE2D1, UBE2D3, UBE2F, UBE2F-SCLY, UBE2G2, UBE2H, UBE2J1, UBE2L6, UBE2M, UBE2O, UBE2Q1, UBE2R2, UBE2S, UBE2V1, UBE3D, UBE4B, UBFD1, UBL4A, UBL7, UBOX5, UBQLN1,
UBQLN4, UBR2, UBR3, UBR4, UBR5, UBTD1, UBTF, UBXN1, UBXN10, UBXN2A, UBXN6, UCHL3, UCHL5, UCK1, UCKL1, UCN2, UCP2, UFD1, UFL1, UFM1, UFSP1, UGCG, UGGT1, UGP2, UGT8,
UHRF2, UIMC1, ULK1, ULK3, UNC119, UNC13A, UNC13D, UNC45A, UNC50, UNC5B, UNC5CL, UNC93B1, UNKL, UPF3A, UPF3B, UPK2, UPP1, UPP2, UQCC1, UQCC3, UQCC5, UQCC6, UQCRH, URGCP, UROD,
USE1, USF2, USHBP1, USP1, USP11, USP12, USP15, USP2, USP20, USP21, USP22, USP25, USP28, USP3, USP30, USP33, USP34, USP38, USP4, USP42, USP47, USP48, USP49, USP54, USP6NL,
USP8, USP9X, USPL1, UTP11, UTP14A, UTP18, UTP23, UTP25, UTP3, UTP4, UVRAG, UVSSA, UXS1, UXT, VAC14, VAMP1, VAMP2, VAMP4, VAMP8, VANGL2, VAPA, VARS1, VARS2, VASN, VASP,
VAT1, VAV1, VAV2, VCF2, VCL, VCPIP1, VCPKMT, VDAC1, VDAC3, VEGFA, VEGFB, VEZF1, VEZT, VGF, VGLL4, VILL, VIM, VIPAS39, VIRMA, VKORC1, VMAC, VPS13B, VPS13C, VPS13D, VPS18,
VPS25, VPS26C, VPS28, VPS29, VPS33A, VPS33B, VPS35L, VPS36, VPS37D, VPS39, VPS45, VPS51, VPS52, VPS54, VPS72, VPS8, VPS9D1, VRK3, VSIG10L, VSTM2L, VTA1, VTI1B, VWA1, VWA5A, VWA5B2,
VWA7, VWA8, VWCE, VWDE, WARS1, WAS, WASL, WBP1, WBP4, WDFY1, WDHD1, WDR1, WDR11, WDR17, WDR18, WDR24, WDR25, WDR27, WDR31, WDR35, WDR36, WDR37, WDR38, WDR44, WDR45,
WDR45B, WDR53, WDR59, WDR6, WDR62, WDR64, WDR7, WDR73, WDR74, WDR81, WDR83OS, WDR86, WDR87, WDR90, WDR91, WDR97, WDTC1, WEE1, WFDC3, WFIKKN1, WHR1, WIPI1, WIZ, WNK1, WNK4,
WNT1, WNT2B, WRAP53, WRNIP1, WSB1, WSCD2, WT1, WTAP, WWC2, WWP1, XBP1, XPA, XPNPEP3, XPO1, XPO5, XRCC3, XRN1, XRN2, XTBD1, XXYLT1, XYLB, XYLT2, YAP1, YARS1, YBEY,
YBX1, YBX2, YDJC, YES1, YIF1B, YIPF2, YJEFN3, YJU2, YJU2B, YKT6, YME1L1, YOD1, YPEL4, YPEL5, YRDC, YTHDC2, YTHDF2, YWHAE, YWHAQ, YWHAZ, ZAR1L, ZBBX, ZBED11, ZBED4, ZBED6,
ZBTB11, ZBTB12, ZBTB14, ZBTB17, ZBTB18, ZBTB2, ZBTB21, ZBTB25, ZBTB26, ZBTB33, ZBTB34, ZBTB35, ZBTB37, ZBTB38, ZBTB4, ZBTB40, ZBTB41, ZBTB42, ZBTB43, ZBTB47, ZBTB48, ZBTB5, ZBTB6, ZBTB7A, ZBTB7B,
ZBTB9, ZC2HC1C, ZC3H10, ZC3H11A, ZC3H11D, ZC3H12A, ZC3H15, ZC3H6, ZC3H7B, ZC3HAV1, ZC3HC1, ZC4H2, ZCCHC12, ZCCHC2, ZCCHC24, ZCCHC4, ZCCHC9, ZCWPW1, ZCWPW2, ZDHHC1, ZDHHC14, ZDHHC4, ZDHHC8, ZDHHC9, ZEB1,
ZEB2, ZFAND1, ZFAND2A, ZFAND3, ZFAND5, ZFP14, ZFP36, ZFP36L1, ZFP36L2, ZFP62, ZFP69B, ZFP90, ZFPM1, ZFPM2, ZFTRAF1, ZFYVE1, ZFYVE21, ZFYVE9, ZGPAT, ZHX1-C8orf76, ZIC2, ZKSCAN1, ZKSCAN2, ZKSCAN3, ZKSCAN4,
ZKSCAN8, ZMIZ1, ZMPSTE24, ZMYM5, ZMYND8, ZNF106, ZNF142, ZNF148, ZNF155, ZNF160, ZNF165, ZNF17, ZNF174, ZNF175, ZNF18, ZNF180, ZNF181, ZNF184, ZNF19, ZNF205, ZNF207, ZNF212, ZNF213, ZNF217, ZNF239,
ZNF24, ZNF25, ZNF250, ZNF268, ZNF276, ZNF277, ZNF280A, ZNF280C, ZNF281, ZNF282, ZNF3, ZNF318, ZNF32, ZNF320, ZNF321P, ZNF337, ZNF33A, ZNF33B, ZNF34, ZNF346, ZNF35, ZNF367, ZNF385A, ZNF391, ZNF396,
ZNF397, ZNF398, ZNF408, ZNF41, ZNF410, ZNF414, ZNF416, ZNF425, ZNF432, ZNF44, ZNF446, ZNF451, ZNF461, ZNF473, ZNF474, ZNF48, ZNF487, ZNF490, ZNF491, ZNF496, ZNF497, ZNF501, ZNF513, ZNF517, ZNF521,
ZNF532, ZNF554, ZNF558, ZNF561, ZNF569, ZNF57, ZNF570, ZNF572, ZNF575, ZNF579, ZNF580, ZNF581, ZNF584, ZNF585B, ZNF586, ZNF589, ZNF592, ZNF593, ZNF594, ZNF596, ZNF607, ZNF608, ZNF609, ZNF616, ZNF620,
ZNF621, ZNF622, ZNF623, ZNF629, ZNF639, ZNF644, ZNF653, ZNF654, ZNF669, ZNF670, ZNF670-ZNF695, ZNF672, ZNF679, ZNF687, ZNF688, ZNF691, ZNF696, ZNF697, ZNF7, ZNF706, ZNF713, ZNF714, ZNF740, ZNF75A, ZNF76,
ZNF764, ZNF768, ZNF77, ZNF770, ZNF772, ZNF775, ZNF778, ZNF785, ZNF786, ZNF787, ZNF789, ZNF8, ZNF816, ZNF821, ZNF83, ZNF837, ZNF843, ZNF846, ZNF862, ZNF888, ZNFX1, ZNHIT1, ZNHIT2, ZNHIT6, ZNRD2,
ZNRF1, ZNRF2, ZP1, ZP3, ZRANB3, ZSCAN12, ZSCAN25, ZSCAN29, ZSCAN30, ZSCAN31, ZSCAN32, ZSWIM2, ZSWIM4, ZSWIM6, ZSWIM7, ZSWIM8, ZSWIM9, ZWILCH, ZYX, ZZEF1, ZZZ3
